GO0034063 stress granule assembly
Mus musculus, miEAA, miRWalk GO mature

microRNAs (7):
- mmu-miR-541-5p
- mmu-miR-149-5p
- mmu-miR-340-5p
- mmu-miR-34b-5p
- mmu-miR-134-5p
- mmu-miR-15a-5p
- mmu-miR-181a-5p
